Organism: Danio rerio
Source: FishEnrichr library GO Molecular Function 2018
Set type: genes annotated to a Gene Ontology molecular function

Genes (43):
chmp7 cog2 cog3 cse1l dnajc15 dnajc19 hikeshi ipo11 ipo13b ipo4 ipo5 ipo7 ipo8 ipo9 kpna1 kpna5 kpna6 kpnb1 mia2 mia3 nutf2 nutf2l nxt2 pgap2 ramp1
ramp2 sec61a1a sec61a1b sec63 si:ch73-182a11 si:ch73-193i22 timm10 timm13 tnpo1 tnpo2a tnpo3 uso1 vps26a vps26b vps26bl vps26c vps29 vps35

Set: protein transporter activity (GO:0008565)
